STT3B
Homo sapiens, miEAA, miRTarBase mature

microRNAs (3):
hsa-miR-15b-5p hsa-miR-16-5p hsa-miR-23a-3p
